Swine vesicular disease virus (STRAIN UKG/27/72): curated Gene Ontology annotations
Source: UniProt-GOA
Evidence codes: ISS sequence or structural similarity

host cell cytoplasm (cellular component, GO:0030430)
- P13900 (Genome polyprotein): located in, ISS

host cell nucleus (cellular component, GO:0042025)
- P13900: located in, ISS

ribonucleoside triphosphate phosphatase activity (molecular function, GO:0017111)
- P13900: enables, ISS

positive stranded viral RNA replication (biological process, GO:0039690)
- P13900: involved in, ISS

symbiont-mediated activation of host autophagy (biological process, GO:0039520)
- P13900: involved in, ISS

symbiont-mediated suppression of host mRNA export from nucleus (biological process, GO:0039522)
- P13900: involved in, ISS

symbiont-mediated suppression of host translation initiation (biological process, GO:0039606)
- P13900: involved in, ISS
